Set: Choreoathetosis
Species: Homo sapiens
Database: Enrichr library DisGeNET
Set type: genes associated with a disease
Resource: https://www.disgenet.org

Genes (52):
- APTX (aprataxin)
- ARX (aristaless related homeobox)
- ATM (ATM serine/threonine kinase)
- ATN1 (atrophin 1)
- ATP1A2 (ATPase Na+/K+ transporting subunit alpha 2)
- ATP1A3 (ATPase Na+/K+ transporting subunit alpha 3)
- CSF2 (colony stimulating factor 2)
- DCAF17 (DDB1 and CUL4 associated factor 17)
- DDC (dopa decarboxylase)
- DLAT (dihydrolipoamide S-acetyltransferase)
- ELP2 (elongator acetyltransferase complex subunit 2)
- ERCC2 (ERCC excision repair 2, TFIIH core complex helicase subunit)
- ERCC6 (ERCC excision repair 6, chromatin remodeling factor)
- FRRS1L (ferric chelate reductase 1 like)
- FSIP1 (fibrous sheath interacting protein 1)
- FTL (ferritin light chain)
- GCDH (glutaryl-CoA dehydrogenase)
- GCH1 (GTP cyclohydrolase 1)
- GJC2 (gap junction protein gamma 2)
- GLDC (glycine decarboxylase)
- GUF1 (GTP binding elongation factor GUF1)
- HPRT1 (hypoxanthine phosphoribosyltransferase 1)
- HSD17B10 (hydroxysteroid 17-beta dehydrogenase 10)
- HSPD1 (heat shock protein family D (Hsp60) member 1)
- KCNQ2 (potassium voltage-gated channel subfamily Q member 2)
- KCNQ3 (potassium voltage-gated channel subfamily Q member 3)
- LAMC2 (laminin subunit gamma 2)
- MECP2 (methyl-CpG binding protein 2)
- MICOS13 (mitochondrial contact site and cristae organizing system subunit 13)
- NADK2 (NAD kinase 2, mitochondrial)
- NKX2-1 (NK2 homeobox 1)
- NUP62 (nucleoporin 62)
- OPA3 (outer mitochondrial membrane lipid metabolism regulator OPA3)
- PANK2 (pantothenate kinase 2)
- PDE10A (phosphodiesterase 10A)
- PDHA1 (pyruvate dehydrogenase E1 subunit alpha 1)
- PIGN (phosphatidylinositol glycan anchor biosynthesis class N)
- PLP1 (proteolipid protein 1)
- PNPT1 (polyribonucleotide nucleotidyltransferase 1)
- POLG (DNA polymerase gamma, catalytic subunit)
- PRRT2 (proline rich transmembrane protein 2)
- PTS (6-pyruvoyltetrahydropterin synthase)
- QDPR (quinoid dihydropteridine reductase)
- SCN2A (sodium voltage-gated channel alpha subunit 2)
- SCN8A (sodium voltage-gated channel alpha subunit 8)
- SLC2A1 (solute carrier family 2 member 1)
- SPR (sepiapterin reductase)
- ST3GAL5 (ST3 beta-galactoside alpha-2,3-sialyltransferase 5)
- SUOX (sulfite oxidase)
- TOR1A (torsin family 1 member A)
- XPA (XPA, DNA damage recognition and repair factor)
- XPR1 (xenotropic and polytropic retrovirus receptor 1)
